Organism: Homo sapiens
Source: GenCC gene-disease validity submissions

Genes (1):
- MTAP (methylthioadenosine phosphorylase): limited (autosomal dominant, Ambry Genetics); moderate (autosomal dominant, ClinGen) PMID:11895909 PMID:19567676; strong (autosomal dominant, Genomics England PanelApp) PMID:19197386 PMID:22464254; strong (autosomal dominant, Labcorp Genetics (formerly Invitae)) PMID:19567676 PMID:22464254; 3 more

Disease: diaphyseal medullary stenosis-bone malignancy syndrome
Identifier: MONDO:0007205
